Organism: Caenorhabditis elegans
Source: Alliance of Genome Resources curated wild-type expression

Genes expressed here (4):
- ceh-13 (Homeobox protein ceh-13): (Nematoda Life Stage, immunohistochemistry) PMID:10068646; (Nematoda Life Stage, immunohistochemistry) PMID:9334268
- egl-18 (Putative transcription factor egl-18): (Nematoda Life Stage, in situ reporter) PMID:11532911
- elt-6 (Transcription factor elt-6): (Nematoda Life Stage, in situ reporter) PMID:11532911
- ten-1 (EGF-like domain-containing protein;Teneurin-1;Tox-GHH domain-containing protein): (Nematoda Life Stage, in situ reporter) PMID:15936327

Structure: ABprapa
embryonic cell
Identifier: WBbt:0006367
Parent terms: is a embryonic cell
